Organism: Canis lupus familiaris
Source: Gene Ontology annotations
Aspect: biological process
Evidence codes: IEA electronic annotation

Genes annotated directly (2):
- UXS1 (UDP-glucuronate decarboxylase 1): involved in, IEA
- XYLB (xylulokinase): involved in, IEA

Further genes annotated to more specific terms (1):
- DHDH (dihydrodiol dehydrogenase)

GO term: D-xylose metabolic process
The chemical reactions and pathways involving D-xylose, a naturally occurring plant polysaccharide.
Identifier: GO:0042732
Synonyms: D-xylose metabolism
Parent terms: is a pentose metabolic process
Child terms with annotated genes: D-xylose catabolic process (1)
